# phenylbutanoic acid

Organism: Homo sapiens
Source: DrugCentral

Targets (4):
- HDAC8 (histone deacetylase 8): pIC50 4.03; enzyme
- HDAC1 (histone deacetylase 1): pIC50 4.19; enzyme
- HDAC2 (histone deacetylase 2): pIC50 4.19; enzyme
- AKR1B1 (aldo-keto reductase family 1 member B): pIC50 4.02; enzyme
